Organism: Homo sapiens
Source: Harmonizome dataset DISEASES Text-mining Gene-Disease Association Evidence Scores
Set type: disease
Association: gene-disease associations from automated text-mining of biomedical literature
Measurement: association by text-mining

Genes (166):
CD82, HOXB1, CST7, FKBP4, PODXL2, SOX14, NF2, CADM1, NRBP1, GSN, CFAP100, LRP5, SP6, CACNA1B, TMCC1, CD4, PHOX2A, GSX1, AMER1, PSMB4, MBP, CRLF1, CDH19, GGN, CDH8,
SOST, BASP1, ANKH, KIF21A, MYL1, HOXB2, CSGALNACT1, PLXND1, ST18, LMNB1, SPRR1B, SERPINB4, PHGDH, ACE, NR2F6, KLF15, SEMA6A, MC1R, WIPF2, TBX20, ZBTB32, DDOST, PLXNA1, SERPINA9, LAX1,
UNC93B1, CD2BP2, CTSC, A1BG, COPS2, POMC, NDUFB8, KRT6B, ARHGEF1, NT5C1A, TP63, PAX7, PLAT, FOXL2, RAET1E, METTL13, PRTN3, KRIT1, TES, MYL3, HOXB4, ZMYND10, PER1, ALB, SATB2,
MYBPC1, NF1, HTRA3, CAND2, FOXD3, OPRL1, PPCS, ENO2, ACRV1, SZRD1, GHR, CD79A, YME1L1, PPP1R14A, MYOG, NAA10, GPC3, IGF1, HOXA1, FGF9, HARS1, PCSK7, LAMC2, PTPRN2, FXYD1,
NRTN, LSS, PIDD1, MYF5, CR2, NOTCH1, TTPA, PGLS, MYOD1, GABBR1, CALCA, SERPING1, GREM2, NELFCD, DCC, FICD, CHD7, PRIMA1, MARK3, NMT1, CPN1, TSPO, SALL4, LBR, SULT2B1,
RER1, MCRIP2, WEE1, SERPINC1, LALBA, NTF4, NTRK1, PHYH, MLLT1, CANX, ADO, CEACAM6, NDUFB11, SOX10, SNRNP70, SOX9, NR1I2, COL17A1, HMGA2, SRY, PIGA, EXTL3, CX3CL1, LY96, CXCL13,
RRM1, IFNA1, ACKR1, IGFBP3, NPS, IGFBP2, TNFRSF1B, LYZ, IVL, MMP2, C3, FGF2, GDNF, RICTOR, SERPIND1, NTN1

Set: facial nerve disease
